# REACTOME_TRANSCRIPTIONAL_REGULATION_OF_MULTICILIOGENESIS

Organism: Mus musculus
Source: MSigDB 2026.2.Mm, Reactome pathways

Transcriptional regulation of multiciliogenesis

Members (10):
- Trp73 (transformation related protein 73)
- Grhl1 (grainyhead like transcription factor 1)
- Grhl3 (grainyhead like transcription factor 3)
- E2f4 (E2F transcription factor 4)
- Gmnn (geminin)
- Grhl2 (grainyhead like transcription factor 2)
- Mcidas (multiciliate differentiation and DNA synthesis associated cell cycle protein)
- Gmnc (geminin coiled-coil domain containing)
- Tfdp1 (transcription factor Dp 1)
- E2f5 (E2F transcription factor 5)

Exact source: R-MMU-9945556
